glucose-6-phosphate isomerase activity
Gallus gallus, Gene Ontology annotations

Catalysis of the reaction: alpha-D-glucose 6-phosphate = beta-D-fructose 6-phosphate.

Identifier: GO:0004347
Parent terms: is a intramolecular oxidoreductase activity, interconverting aldoses and ketoses
Aspect: molecular function
Evidence codes: IBA biological aspect of ancestor; IEA electronic annotation

Genes annotated directly (1):
- GPI (glucose-6-phosphate isomerase): enables, IEA; IBA
